Set: Hereditary type 2 neuropathy
Species: Homo sapiens
Database: Enrichr library Rare Diseases GeneRIF Gene Lists
Set type: genes associated with a disease
Resource: https://www.ncbi.nlm.nih.gov/gene/about-generif

Genes (64):
- GSTT1 (glutathione S-transferase theta 1)
- DPY30 (dpy-30 histone methyltransferase complex regulatory subunit)
- SPAST (spastin)
- RAB7A (RAB7A, member RAS oncogene family)
- HK1 (hexokinase 1)
- MT-ND6 (mitochondrially encoded NADH dehydrogenase 6)
- PMP22 (peripheral myelin protein 22)
- DNMT1 (DNA methyltransferase 1)
- PRDM12 (PR/SET domain 12)
- SLC25A46 (solute carrier family 25 member 46)
- TTR (transthyretin)
- LMNA (lamin A/C)
- LRSAM1 (leucine rich repeat and sterile alpha motif containing 1)
- NF2 (NF2, moesin-ezrin-radixin like (MERLIN) tumor suppressor)
- DST (dystonin)
- HSPB8 (heat shock protein family B (small) member 8)
- GSTM1 (glutathione S-transferase mu 1)
- SCN9A (sodium voltage-gated channel alpha subunit 9)
- MTMR2 (myotubularin related protein 2)
- KIF5A (kinesin family member 5A)
- DNAJB2 (DnaJ heat shock protein family (Hsp40) member B2)
- NGF (nerve growth factor)
- SPTLC1 (serine palmitoyltransferase long chain base subunit 1)
- VCP (valosin containing protein)
- CYP3A4 (cytochrome P450 family 3 subfamily A member 4)
- SOD1 (superoxide dismutase 1)
- NTRK1 (neurotrophic receptor tyrosine kinase 1)
- GJB1 (gap junction protein beta 1)
- SH3TC2 (SH3 domain and tetratricopeptide repeats 2)
- ZFYVE26 (zinc finger FYVE-type containing 26)
- SPTLC2 (serine palmitoyltransferase long chain base subunit 2)
- NDRG1 (N-myc downstream regulated 1)
- TP53 (tumor protein p53)
- CYP2U1 (cytochrome P450 family 2 subfamily U member 1)
- DNM1L (dynamin 1L)
- IGHMBP2 (immunoglobulin mu DNA binding protein 2)
- PLP1 (proteolipid protein 1)
- HSPB1 (heat shock protein family B (small) member 1)
- B2M (beta-2-microglobulin)
- MT-ATP6 (mitochondrially encoded ATP synthase 6)
- EPHX1 (epoxide hydrolase 1)
- KIF1A (kinesin family member 1A)
- NOS3 (nitric oxide synthase 3)
- SOD2 (superoxide dismutase 2)
- MAG (myelin associated glycoprotein)
- MFN2 (mitofusin 2)
- DCTN1 (dynactin subunit 1)
- MTRFR (mitochondrial translation release factor in rescue)
- MPZ (myelin protein zero)
- TRPV4 (transient receptor potential cation channel subfamily V member 4)
- SPG11 (SPG11 vesicle trafficking associated, spatacsin)
- SLC12A2 (solute carrier family 12 member 2)
- CYBA (cytochrome b-245 alpha chain)
- BSCL2 (BSCL2 lipid droplet biogenesis associated, seipin)
- OPA4 (optic atrophy 4 (autosomal dominant))
- OPA1 (OPA1 mitochondrial dynamin like GTPase)
- WNK1 (WNK lysine deficient protein kinase 1)
- PNPLA6 (patatin like domain 6, lysophospholipase)
- IBA57 (iron-sulfur cluster assembly factor IBA57)
- HFE (homeostatic iron regulator)
- NQO1 (NAD(P)H quinone dehydrogenase 1)
- FAS (Fas cell surface death receptor)
- TFG (trafficking from ER to golgi regulator)
- SBF1 (SET binding factor 1)
